Disease: exfoliation syndrome
Species: Caenorhabditis elegans
Database: Alliance of Genome Resources disease annotations
Description: A phacogenic glaucoma that is characterized by open-angle glaucoma related to deposition of extracellular fibrillar material in anterior segment structures, which blocks aqueous fluid outflow, raises intraocular pressure, and leads to eventual optic nerve atrophy and visual field loss. Exfoliation syndrome has symptom progressive decreased vision, especially peripheral vision. Exfoliation syndrome is caused by age-related deposition of fibrillar material in anterior segment structures.
Identifier: DOID:13641
Synonyms: exfoliation glaucoma; exfoliation syndromes; Exfoliative Syndrome; exfoliative syndromes; Glaucoma Capsulare; LOXL1-RELATED CONDITION
Parent terms: is a phacogenic glaucoma; is a syndrome; is a iris disease
Evidence codes: IEA electronic annotation

Associated genes (13):
- cav-1 (Caveolin;Caveolin-1): implicated via orthology, IEA based on CAV1 (Hsa)
- cav-2 (Caveolin-2): implicated via orthology, IEA based on CAV1 (Hsa)
- gst-10 (Glutathione S-transferase P 10;glutathione transferase): implicated via orthology, IEA based on GSTM1 (Hsa)
- gst-23 (Glutathione S-transferase): implicated via orthology, IEA based on GSTM1 (Hsa)
- K03B8.6 (uncharacterized protein): implicated via orthology, IEA based on MMP9 (Hsa)
- mec-6 (Mechanosensory abnormality protein 6): marker via orthology, IEA based on PON1 (Hsa)
- poml-2 (Arylesterase): marker via orthology, IEA based on PON1 (Hsa)
- poml-3 (SMP-30/Gluconolactonase/LRE-like region domain-containing protein): marker via orthology, IEA based on PON1 (Hsa)
- poml-4 (Arylesterase): marker via orthology, IEA based on PON1 (Hsa)
- sma-6 (Serine/threonine-protein kinase receptor sma-6): implicated via orthology, IEA based on ACVR1 (Hsa)
- sod-2 (Superoxide dismutase): marker via orthology, IEA based on SOD2 (Hsa)
- sod-3 (Superoxide dismutase): marker via orthology, IEA based on SOD2 (Hsa)
- zmp-5 (Peptidase metallopeptidase domain-containing protein): implicated via orthology, IEA based on MMP1 (Hsa)
